Organism: Homo sapiens
Source: Harmonizome dataset BioGPS Human Cell Type and Tissue Gene Expression Profiles
Set type: cell type or tissue
Association: gene-cell type or tissue associations by differential expression of gene across cell types and tissues
Measurement: gene expression by microarray

High expression (952):
SPAG11B, ELSPBP1, ADGRG2, MUC15, PI15, DEFB118, GPX5, RNFT1, SYCP2, ADAM7, GDF9, DCAF4, LCN6, CST11, EXOC5, EDDM3B, INSL3, FAM149B1, HCN4, JADE3, STAG3, SHCBP1L, DEFB127, DLK2, AGBL5,
TEX30, NPC2, DAW1, DCSTAMP, SPINK2, GKAP1, RFX2, GARIN4, SLC4A1AP, ZNF85, DDX25, DNAJC4, NPFF, CRISP1, SPAG11A, BBS9, CAPRIN1, LRRFIP2, RCN2, IFT81, ANGEL1, PIWIL1, MRPL42, NUP188, KIAA1661,
LIG4, CNOT1, HORMAD1, DALRD3, CD52, PBK, IQCK, WDR48, GGPS1, CEP43, SPATA16, YPEL1, PIAS2, BCAP29, SNW1, RANBP9, CCNH, B9D2, NBPF10, TDRD7, BRAP, MUC6, BBIP1, SPACA9, CCSER2,
ZWILCH, RPGRIP1L, CEP63, ADAD1, CCT6B, C20orf141, HSPA4L, HOXB8, DBF4, PPP1R2C, DRC9, IL13RA2, LRRC36, MNS1, DNAI7, BBOF1, CDKN3, RNASE11, AKAP3, DEFB126, CAPZA3, SOCS7, CT62, DEFB129, PIERCE1,
TPTE, DDX4, TEX13A, LDHC, IZUMO4, ZPBP, GK2, CFAP45, EPPIN, PAGE4, OVOL1, PPP3R2, LOC81691, CYLC1, PRKAA1, ACSBG2, LRTOMT, NECTIN3, SPATA4, SPATA31C2, NUP155, FEM1B, MSH4, TRPM1, CA9,
CARF, XRCC6, COIL, SLC25A31, NFYA, USP32, SAYSD1, BOD1, SLC12A6, NUP210L, DZIP1, RNF126P1, DYDC1, TTC12, CCT2, IFT122, NEK4, TKTL2, TCP11, WDR62, RWDD2A, ATG3, PPP1R7, FAM81B, FXR1,
SETDB1, SPATA7, RNF17, PDHA2, RAD17, NR6A1, CEP126, KIZ, HIRIP3, PMS1, NME5, SLC30A3, GAPDHS, SYCP1, FBRS, CCDC62, ADO, DNALI1, PEX13, ELOF1, BRDT, HSF2BP, AGFG1, CUL3, DHX16,
DSTNP2, IK, CFAP53, KLHDC2, TRIM13, TRIP12, SERPINB6, PDXK, ZCRB1, KDM5B, TMEM242, DPEP3, ERGIC3, ANKRD7, BRD8, PCM1, AKAP10, CTAGE9, YBX1, ZW10, OARD1, PHF7, FEM1C, PDXDC1, TUBA3C,
CNTD1, CETN3, EDDM3A, TWSG1, IL13, UPF3A, SNAPC1, GLE1, ROPN1L, CASP5, DRG1, EFHC1, CATSPERT, SMCP, SCML2, NR2C2, TSGA10, TBK1, SPATA22, TEX2, MDH1B, TBPL1, SMURF1, CCT8L2, CUL1,
H2AP, PABPC3, TPR, PRSS21, ASB17, RGS22, KIAA0586, PRPS2, SRRT, TCFL5, PRM2, RAB8B, ZMYND10, CCDC87, TRIM69, GARIN1B, EFCAB6, MGC2889, CAMP, GID4, SLC6A16, HMGB4, CABS1, MRGBP, CYLC2,
NT5C1B, PLCZ1, TP53TG5, APH1B, RFX4, IQCF1, SCGB2A1, SPATA6, ZBBX, GTSF1, KPNA5, ADAM30, CAPN6, IFT88, KIF2B, ODF1, C21orf91, ROPN1B, DNAI4, OSCP1, DNAAF11, RNF148, GPR135, CCDC15, HOOK1,
DYRK3, IQCE, CEP112, SPANXC, CIAPIN1, BPY2, MTCH2, POU4F1, SPMIP5, PPEF1, ZFAND4, AKAP4, CALR3, WASHC3, CCDC88A, GSTM3, AARSD1, NXF2, CATSPERZ, ZNF473, ERO1B, PLSCR2, AKAP12, MEA1, SSX3,
MACO1, TBP, ADAM29, SPATA46, CCIN, TIMM23, TSBP1, CCZ1, DDX20, KAT5, CTSV, LANCL2, ASAP2, EDC3, PARP6, RTKN2, BBS5, PTTG3P, PPP4R4, FNDC8, CPEB2, CSNK2B, MYCBPAP, FANK1, DNAJB8,
ZCCHC14, ABHD2, SLC26A8, SHOC1, HOXD8, CMTM2, ASRGL1, CCDC110, PSMD4, FKBP6, PIP5K1A, FER, RPGRIP1, TNP1, ERG28, CARHSP1, IFT57, ZCWPW1, TTLL5, BAG6, DNAAF1, BCL2L14, CITED1, DESI2, ITCH,
CRISP2, CABYR, SNAP29, PABPC1, CUL2, ADAM28, RAE1, TUBA3D, RPL26L1, SOX30, GTSF1L, VCX2, AMZ2, KATNA1, KDM1A, PSMG1, IDE, CNOT6, DR1, GEMIN4, SOX5, MIP, SSX1, SMC6, PSMA6,
COQ7, STAM2, DHX32, ALDH1A2, CCDC85C, KCTD19, PSMD6, TSSK6, SPDYA, GMPS, DDI1, GPN3, SERPINA7, GULP1, MYO9A, AP2B1, NEK2, PCID2, COPS5, POM121L9P, MPC2, LCA5L, USPL1, HEMK2, UEVLD,
SECISBP2, POLB, TBC1D21, GPX4, ZNF410, TRIM48, MUM1, RFPL3S, EIF2S1, ARHGAP28, RPL39L, GPR137, CETN1, TAF10, ZNRF4, TXNDC2, CHST4, TAF9, CLGN, PIGV, SNAPC3, FUZ, PHTF1, GTF2A2, PPP2R3C,
PRM1, ZKSCAN4, PHKG2, USP2, PSMG2, ST6GALNAC2, LIPE, ZC3H14, IPO4, RIBC2, COX7A2, ATP6V1E2, SACK1E, PIBF1, LDHAL6B, DNAAF8, TSKS, MLF1, DNAI2, GGN, PGK2, SPACA4, SPATA8, ZSCAN5A, KLHL7,
OR7E156P, PRPS1L1, ZPBP2, SPAG6, PRND, ACRV1, CCNA1, TEX14, DKKL1, CYP11A1, AGBL2, TULP2, HCFC2, UTRN, TEKT2, CYP17A1, CCDC70, AURKC, ERCC4, DYNLRB2, CCDC7, ART3, OIP5, HERC5, FSCN3,
IRGC, CMTM1, MS4A14, TEX101, CLDN17, KLHL10, C2orf42, ACE2, CWF19L1, RBMXL2, ZMYND12, ZNF683, CSNK1G1, ZNF415, TTC29, TRAPPC12, TMCO2, SUPT20H, LYZL4, MAST2, RPE, DYRK4, POLI, PILRB, MROH7,
COPRS, SOHLH2, TMEM270, THAP5, CCDC86, FGF7, SERF1A, CDK5RAP2, EIF5, ADAM18, SPACA3, ABI2, RIBC1, STAR, EGLN2, ADAM2, CEP85, CRAT, AHCTF1, ADAM3A, OXCT2, SURF2, OSER1, TSN, KLHL12,
YBX2, GGA1, ZNF185, KPNB1, CFAP61, TXNL4A, IQCN, HSF2, YY1AP1, GYG1, PPM1J, ZNF541, SEPTIN2, UBE2N, JHY, YBX3, DNAH8, CHKA, CHCT1, MTMR2, VRK3, ZC2HC1C, RPP38, PAN2, NUP214,
DHX30, RAB11FIP5, DCP1B, PSMC1, UBC, PENK, GSTA1, RANBP2, GINM1, TRIM24, AURKAIP1, NUDT21, RANGRF, RCOR3, KHDRBS3, ASIC3, GLT8D1, FAM135A, PDE3B, CSNK2A2, SLC2A8, KPNA2, KIF5B, REM1, FAM216A,
KCNK10, SH3GLB1, TBL2, RNF151, SCCPDH, NBR1, B9D1, CGRRF1, HDC, BTRC, TSLIG3A, PPP2R1B, CFAP298, LCN8, SFMBT1, ARL4A, CA8, POLR2D, GOLGA8H, GTF3C4, PIWIL2, RPP30, RCN1, SPATA20, BRAF,
ELP5, TSSK2, INPP1, BCCIP, TFAP2B, TUBG1, XPO4, SLC2A5, RPL10L, MORN5, SUGP2, DIABLO, MTNAP1, SAMD4A, TEX11, PLAAT5, DNAJC18, SERPINA5, ELOB, ELF2, ACTRT2, SYPL1, TMEM254, TDRD10, SAP130,
ACR, ABHD1, ARMC12, KDM4D, LRRC46, TKTL1, PPM1G, RNF141, SENP2, KLK5, DAZL, C1orf94, PFN4, PDE1A, BOLL, RUVBL2, XYLT2, SPATA33, OAZ3, PLA1A, UBQLN3, FNDC11, MS4A5, GRK4, GAGE3,
CATSPERG, FBXO24, TSNAXIP1, CLPB, DMRT1, ZNF280B, TPPP2, SIRPD, CCHCR1, CST9L, FBXO25, PALS2, SPA17, TDP1, ACTL7B, ACTL7A, RFPL3, ODF2, LYZL6, HSPA1L, C1orf105, DYNC2I1, PHF13, DYNLL2, KANSL1L,
COX6C, NDUFAF3, CCDC90B, BTBD6, STAMBPL1, NSUN4, MDFI, NXF3, RTRAF, SHARPIN, ZNF318, POLR2A, MRPL47, UFSP2, PRKAR2A, EPB41L4A, TUBB4B, SLC30A5, SH3RF2, GLB1L, GOLGA8A, HSD17B3, TRMT2A, IPO5, MORC2,
SNCAIP, SRPK2, DMRTB1, TXNRD3, KDM3A, CCNY, OR4N3P, TPRG1, AP4M1, GHRHR, LRR1, DDX39A, NELFE, TSPYL5, CREB1, FANCD2OS, HIPK3, NRDC, DNAJA1, TJP3, TPGS2, PCYT2, RNF19B, RPS20, ZNF235,
IPO13, CLMN, PZP, MORC1, APOM, NUTM1, NUP88, PEX10, ZNF577, PCSK4, POMT1, RNF32, STRADA, FBXW5, FAF1, CREM, STK36, CIMIP1, SEPTIN10, INTS6, DDX56, PROK1, RGR, MYH7, ANKLE2,
CHD1L, MTOR, TDRD6, PPM1A, AP1G1, DXO, MEX3D, CLTCL1, ZNF33B, SNUPN, UIMC1, PLAAT1, ARSA, CYB5R2, ISYNA1, PGAM2, ETNK2, AQP5, PRAME, ALKBH7, TEX15, COXFA4L3, TSSK1B, HENMT1, PSKH1,
IFT20, TENT5C, PSME4, INHA, FILIP1L, INTS11, CENPS, FIRRM, MTX2, EFCAB11, EMC3, TFDP2, CBX1, DCAF1, MTIF3, LRRC23, MYO19, DIPK2B, AFG1L, DCAF6, CIRSR, PACRG, LRRC49, PTTG1, EIF2B3,
POMP, PATE1, UBAP2L, MKRN2, PPP6R2, SLC35F6, NGLY1, GPS2, POMC, FRMD8, APPL2, HSPA2, CSE1L, CRYZL1, MAGEB2, ATMIN, GLRX3, RPL37A, PSORS1C1, RMND5B, CPTP, GABARAP, DDX43, SMPD2, ALMS1,
KHDC1L, ACTRT3, C18ORF21, MED21, SRR, CCDC181, ZNF665, RNASE1, OOSP2, KATNB1, ACAT1, CCNO, C22orf31, GARIN6, TLK2, KIF24, TASOR2, MKRN1, POLR2I, ZIM2, DZIP3, EIF5A, S100A3, SUPT5H, OPHN1,
ATRAID, EXOSC4, HUNK, OR7C1, CCP110, IFT56, USP18, KAT7, OPLAH, NEK3, NKX3-1, DNAJC2, CDC25C, PHC1, CHODL, ALLC, CENPU, KCTD13, PAOX, SPAG4, GSG1, DEPDC1, PIK3R3, SSUH2, ZNF839,
AIMP2, OR7A5, COMP, BAP1, EMX2, BMX, SORT1, COL2A1, SLAIN2, LOC283683, RFPL2, UTP18, EDN1, PDCD11, PRRC2A, SPMIP4, LLGL1, PROK2, TOMM34, RNF6, UBR5, FAM222B, CCN5, KRTCAP2, NACA2,
SPMAP2, NUDT13, TPP2, ZNF595, MRPS15, MRPL44, IGSF11, NOL12, ULK2, FRS2, ARMC3, ALG8, PRRX2, HPSE2, PRKACG, NCLN, JPT1, PEMT, C11orf16, BPI, ZNF816, RBKS, HNF4A, LSM3, WIPI2,
CHIC2, HHLA1, ZNF835, GALNTL5, RPL38, PPP1R2, SCML1, AGPAT1, AKAP1, FRMPD1, ADCY10, SRCAP, MST1, PDILT, SNX15, RNF114, ZNF205, PPFIA1, NUP98, HDLBP, STX18, UAP1, UBB, DENND2B, ZNF552,
CHPT1, LGALS8

Low expression (233):
GNE, PSMB9, CYC1, APBA3, AKT1, KYAT3, CAPN1, DCTN3, LOC100129361, LTK, LASP1, KIAA1191, CDIPT, MYBBP1A, ABCB8, TMEM50A, ART1, SAP30BP, DEXI, LETMD1, SHISA5, APEX1, TIMM17B, CERS2, GLRX,
COPA, LRRC8A, GSTO1, RPS28, RAB9A, ARFGAP2, CHMP4B, UBQLN2, PGK1, EOLA1, ITGB1BP1, TMC6, MGRN1, MAN2C1, CBX6, WDR37, RAB7A, CMPK1, CHMP6, SEPHS2, SLC35A1, NDUFA1, COX7B, SLC22A17, IDH3G,
CAPZA2, HSPE1, CUTA, ABI1, RNF208, CS, ATP5ME, ANXA7, SLC25A6, RBM22, C8orf33, MRPS34, LRRC8D, NDEL1, ALDOA, CRKL, TLE5, VBP1, CNDP2, WSB2, NDUFB11, PGS1, MOAP1, PRKCE, LAMTOR2,
MOB4, TRAF7, MRPL20, BICD2, UQCRH, PSME3IP1, TBCA, DCAF11, STARD7, ARMCX3, FRAT1, CAMKK2, AZIN1, ASNSD1, EIF1AX, GTPBP1, NDUFB1, NDUFS2, EIF4H, DGKZ, FTH1, ISG15, METTL9, GLUD1, CDC42,
CCNG2, NQO2, MZF1, TPP1, COTL1, NME1, EIF3I, ZNHIT1, KRAS, SLC25A5, BSN, USP22, TAAR5, PPP3CB, PIGG, HIRA, KEAP1, PLPBP, NSL1, MAPRE2, SLC1A4, MTHFD1, LIPA, SSU72, SUPT7L,
SELL, FTL, YPEL3, ANP32A, CIAO1, BAIAP2, TNS3, LAPTM5, DGCR2, UGCG, CDC37, RHOG, ENTPD6, ATP6AP2, POP5, WDR59, ITPKB, RAF1, CLASP1, MEN1, TMEM43, DHPS, SNRNP35, RNF187, ESYT1,
PIP4P1, ARL5A, NDST2, EDF1, TXN, EFNB3, ATP13A1, JADE2, GATD3, FAM120A, ARHGEF18, MRPL23, CNIH1, PSMB10, TBC1D22A, RAB10, GADD45B, EIF3K, ID2, HRAS, DICER1, DHRS7, HAUS7, ACTR2, PDCD2,
GUK1, LMO2, MACROH2A1, LSS, KRT9, DROSHA, PRDX3, CRYBB3, NOP10, SLC39A2, SH3KBP1, WDR83OS, HBQ1, SDHD, RAP1A, PSMB4, IDH2, CTDSP2, TNKS2, ASAH1, DEF8, PIH1D1, PORCN, SOD2, PARP3,
PFDN2, CCDC85B, ASL, ABL1, RUSC1, SSH1, DPYSL2, GOLPH3, TTC31, PIP4K2A, NDUFB8, NDUFA10, MAX, ATP5PD, COX6B1, IER2, NDUFB5, CBR4, VPS4A, COMT, REX1BD, CLASP2, AMPD2, MDH1, OGFOD1,
TRIM8, NUCKS1, ARF5, QTRT1, B3GNT1, RNF41, ARL6IP5, PLAAT4

Gene list: TestisLeydigCell
